triglyceride homeostasis
Drosophila melanogaster, Gene Ontology annotations

Any process involved in the maintenance of an internal steady state of triglyceride within an organism or cell.

Identifier: GO:0070328
Synonyms: triacylglycerol homeostasis
Parent terms: is a acylglycerol homeostasis
Child terms with annotated genes: intracellular triglyceride homeostasis (2)
Aspect: biological process
Evidence codes: IDA direct assay; IMP mutant phenotype

Genes annotated directly (29):
- AdipoR (Adiponectin receptor): involved in, IMP PMID:23874700
- AkhR (Adipokinetic hormone receptor): involved in, IMP PMID:18805809
- bmm (brummer): involved in, IMP PMID:16054079
- CPT2 (Carnitine palmitoyltransferase 2): involved in, IMP PMID:25588812
- cue (cueball): involved in, IMP PMID:25409104
- Dark (Death-associated APAF1-related killer): involved in, IMP PMID:24746817
- Desat1 (Desaturase 1): involved in, IMP PMID:23355467
- Fatp1 (Fatty acid transport protein 1): involved in, IMP PMID:22809097
- fbl (fumble): involved in, IMP PMID:18407920
- Gnmt (Glycine N-methyltransferase): involved in, IMP PMID:24746817
- hep (hemipterous): involved in, IMP PMID:19390610
- hll (heimdall): involved in, IMP PMID:25409104
- hppy (happyhour): involved in, IMP PMID:20457147
- Hr96 (Hormone receptor-like in 96): involved in, IMP PMID:19945405; IMP PMID:22197324
- Ilp2 (Insulin-like peptide 2): involved in, IMP PMID:19887630
- InR (Insulin-like receptor): involved in, IMP PMID:25472843
- iPLA2-VIA (calcium-independent phospholipase A2 VIA): involved in, IMP PMID:26001724
- ktub (king tubby): involved in, IMP PMID:23355467
- Lnk (Lnk): involved in, IMP PMID:20333234
- Lst (Limostatin): involved in, IMP PMID:25651184
- Lztr1 (Leucine zipper like transcription regulator 1): involved in, IMP PMID:32339168
- mag (magro): involved in, IMP PMID:19945405; IMP PMID:22197324
- Mondo (mondo): involved in, IMP PMID:23355467
- NLaz (Neural Lazarillo): involved in, IMP PMID:19390610
- PK1-R (Pyrokinin 1 receptor): involved in, IMP PMID:25651184
- Ppat-Dpck (Bifunctional Phosphopantetheine adenylyltransferase - Dephospho-CoA kinase): involved in, IMP PMID:18407920
- Ppcs (Phosphopantothenoylcysteine synthetase): involved in, IMP PMID:18407920
- Torsin (torsin): involved in, IMP PMID:27453503
- wrd (well-rounded): involved in, IMP PMID:20444422

Shown not to apply (1):
- meep (meep): involved in, IDA PMID:32998936

Further genes annotated to more specific terms (2):
- FASN1 (Fatty acid synthase 1)
- snz (snazarus)
